# HP_LEFT_SUPERIOR_VENA_CAVA_DRAINING_TO_CORONARY_SINUS

Organism: Homo sapiens
Source: MSigDB 2026.2.Hs, Human Phenotype Ontology

Left superior vena cava draining to coronary sinus. A persistent left superior vena cava (PLSVC) that drains into the right atrium via the coronary sinus. This is the case in 80-92% of cases of PLSVC and results in no hemodynamic consequence. [PMID:18847480]

Members (6):
- ZIC3 (Zic family zinc finger 3)
- CIROP (ciliated left-right organizer metallopeptidase)
- SLC29A3 (solute carrier family 29 member 3)
- PRKACB (protein kinase cAMP-activated catalytic subunit beta)
- MED25 (mediator complex subunit 25)
- KDM6B (lysine demethylase 6B)

Exact source: HP:0011670
